# hyperlysinemia

Organism: Homo sapiens
Source: Alliance of Genome Resources disease annotations
Evidence codes: IAGP association of genotype and phenotype

An amino acid metabolic disorder that involves an abnormal increase of lysine in the blood.

Associated genes (1):
- AASS (aminoadipate-semialdehyde synthase): implicated, IAGP

Identifier: DOID:9274
Synonyms: AASS-related disorder; familial hyperlysinemia; familial hyperlysinemias; hyperlysinemias; hyperlysinemia type I; Hyperlysinuria With Hyperammonemia
Parent terms: is a Metabolic Brain Diseases, Inborn; is a amino acid metabolic disorder
